Compound: PD232077
Species: Homo sapiens
Database: Probes & Drugs

Targets (5):
- PKM (pyruvate kinase M1/2): biochemical pActivity 4.65
- KMT2A (lysine methyltransferase 2A): biochemical pActivity 5.0
- RORC (RAR related orphan receptor C): biochemical pActivity 4.85
- MEN1 (menin 1): biochemical pActivity 5.0
- MAPK1 (mitogen-activated protein kinase 1): biochemical pActivity 5.45
